Gene set: PMC7566602-41598 2020 74540 MOESM2 ESM.xlsx-IR Intron retention-Supplementary Table S1 List Of AS Exons Intron Retention Identified For Each Infection Phase INSR
Species: Homo sapiens
Database: Enrichr library Rummagene kinases
Study: PMC7566602
Set type: gene sets mined from supplementary tables of open-access papers
Resource: https://rummagene.com/

Genes (240):
ABHD17A, ACAA1, ACAD11, ACADVL, ACBD4, ADAM32, ADCY4, ADGRD1, ADHFE1, ALS2CL, AMBRA1, AMT, ANKRD13B, AP1G2, APBB1, ARHGAP33, ARMC10, ATP5MC1, ATPAF2, ATXN2L, ATXN7L2, AVIL, BAP1, BAX, BCL2L11,
BCS1L, BDH2, BEST1, BICD2, BRD1, BRF1, BTBD19, CALCOCO1, CAMKK1, CAPRIN2, CARD9, CCDC136, CCDC14, CCDC150, CCDC24, CCDC78, CCNK, CDC42SE1, CDK16, CDK5RAP3, CFAP119, CFAP298, CFAP410, CFAP69, CIRBP,
CLN3, COL7A1, COPS6, COQ10A, CPNE1, CREB3L4, CREBZF, CWC25, CYB5R2, CYP4V2, DALRD3, DDIT3, DDX17, DDX39A, DDX51, DECR2, DERL3, DFFB, DGKA, DGKZ, DMKN, DNAH10, DNAJC11, DNHD1, DPF1,
DPH1, DRG2, DUS1L, E4F1, EFEMP1, EIF3G, ELOB, ELOVL1, ENDOV, FAM131B, FAM135A, FMO4, FUS, GALE, GALT, GMPR2, GPAT2, GPATCH4, GPS2, HNRNPC, HNRNPCL1, HNRNPCL2, HNRNPCL4, HNRNPH1, HSF4,
IDH3A, IFFO1, IFT27, IL17RB, ISCU, ISYNA1, ITGA3, ITGA5, ITSN1, IZUMO4, JMJD7-PLA2G4B, KIF18B, KLHDC4, KRT15, LIMS2, LRTOMT, MAMDC4, MAN2A2, MATR3, METTL17, MFAP2, MIF4GD, MMP11, MX1, MX2,
MYD88, MYO15A, MYO7B, NDEL1, NECAB3, NFATC4, NFKBID, NGLY1, NICN1, NMRAL1, NMRK1, NOL12, NPHP1, NPHP4, NUP54, NUP62, NXF1, ORMDL1, P3H1, PCK2, PCNX2, PDE4DIP, PDHB, PEX1, PFDN5,
PGGHG, PHPT1, PIDD1, PILRB, PLA2G4B, PLCD4, PLEKHH2, POLR2J, POLR2J2, POLR2J3, PPOX, PPP2R3B, PPP4C, PRKAG1, PRRT3, PSRC1, PTGR2, PTPN18, PTPRS, QTRT1, RAB26, RACK1, RAD52, RAN, RBM39,
RBM5, RCHY1, RHOT2, RIN3, RIPOR1, RNF214, RNF44, RPAIN, RPGR, RPL10A, RPL3, RPS6KL1, S100A13, SEC31B, SETMAR, SFI1, SHISA5, SHMT2, SIRT7, SLC17A9, SLC25A45, SLC38A7, SLC9A5, SMARCD3, SOD2,
SREBF1, SRRM1, SRSF5, SSC5D, ST3GAL1, STARD5, STARD9, STEAP2, STK16, SUN2, SUPT7L, TDG, TECR, TERF2, TMEM218, TMEM91, TOMT, TRA2A, TRAPPC2L, TRIM16, TRIM16L, TRIM66, TRIM69, TSNAXIP1, TSPAN31,
TSPAN4, U2AF1L4, ULK3, UNC45A, USP21, VPS28, YDJC, YPEL4, ZBTB35, ZC3H14, ZGPAT, ZNF235, ZNF276, ZNF598, ZNF691
